# ZNF487 (zinc finger protein 487)

Organism: Homo sapiens
Source: ChEA3 tissue library, liver
Content: genes co-expressed with the factor in samples of this tissue

Co-expressed genes (300):
ZCCHC17, QTMAN, TZMP1, PTMAP5, OPRD1, CH17-472G23.2, GET1, FAM187A, TPTEP1, BBOF1, DLEU1, HTR2A, ILK, SNAP23, PAIP2, KIAA2012, CEP41, LSM1, POC1B, Z97634.3, CCDC148, TEX9, FTH1P8, ZNF876P, WHAMMP3,
NBDY, MED4, LY6G5C, MTRF1L, RP11-58E21.1, RP11-726G1.1, USP10, F2RL3, INKA2, SVIP, UBE2L3, FTH1P16, AKIRIN2, DNAL1, KCNRG, MOB1A, FAM204A, RP11-632K20.2, CFAP92, IRAG2, LAT, HMGB1P5, PIP4P2, ENPP7P8, LY6G6E,
TRAPPC2, SLA2, TMEM50A, DUSP19, STMP1, CETN2, AK9, LRRC8B, UIMC1, TUBA8, CCT6A3P, DNAAF19, NUTF2, SH3BGRL3, DUSP28, TXNL4B, PDCD10, C12orf76, CTD-3092A11.1, STK4, TMC3, AL078584.1, XXBAC-BPG32J3.20, ZNF383, ACSBG1,
NPPA, RSU1, MARCKSL1P2, BBS12, MAX, CARD19, NCBP2L, RIT1, PCNP, CCDC157, FAM110A, ZC3H6, FRMD3, UBXN11, PRR29, PIP4K2A, TUBA4A, RAB11A, ZMYM5, GP6, CCDC18, ATL1, ZNF271P, AC093616.4, ING3,
MTURN, ITGB3BP, PTGES3L, OSTF1, GLYATL1P1, BET1, GRK4, CCL5, PLCH1, ZNF365, YPEL5, ZNF438, RP1-274L7.4, EFHB, ENPP7P10, PCED1B, GLA, WDR93, ERV3-1, CFAP107, BANK1, RSPH14, UBE2V1, TMEM18, ZNF766,
EFCAB13, AC025335.1, ZNF571, PDCD6IPP2, SDCCAG8, AGBL5, STPG2, METTL21EP, SLC25A53, RP3-370M22.8, CCT6A2P, TLK1, SKAP2, SH3BGRL, ARL6IP5, SPACA9, SLC26A8, CHRNA2, PXT1, RSPH9, SRSF6, KIF28P, PLEKHA8P1, TBPL1, BEND2,
ZNF286B, TMC1, SCFD2, PCMTD1, ZNF385C, SEPTIN7, OST4, ACCSL, SLX4, METTL6, TRAPPC3L, SPX, TRBV7-4, NEGR1, TPH2, PTGES3L-AARSD1, CIDECP1, DRC7, SMIM10L1, METTL22, MBNL1, AP003068.18, CD28, TMEM17, FLJ42102,
RP11-44F14.1, UPK1A, TRAPPC1, HNRNPA1P40, EFHC2, MTHFD2L, SLC25A51, AP000705.8, GP9, DNAH12, RGS10, RP13-512J5.1, MAP3K7CL, CATSPER1, MLH3, SV2C, LIMS1, KIF9, ASS1P1, WHAMMP2, RP11-308D16.2, KIFAP3, CAMTA1, STON2, MYCBP,
CFAP97D1, JKAMP, PF4, NPFFR1, LYPLAL1, CMTM5, EFCAB11, EMC3, TUBB1, PDE6H, OLA1P3, TMEM91, F13A1, NT5C3AP1, IDS, LRRC37A6P, FTH1P7, SLC6A4, UBXN2A, SMIM8, RPL23AP82, EIF4E, MPIG6B, TMEM40, MED12L,
LMOD3, KIF2A, CDC42SE2, GNG11, JSRP1, LGALS12, PRUNE1, CHST6, DNM3, CRBN, MMD, CTD-3214H19.16, SMIM5, NT5C3A, TMEM67, SCLT1, RD3L, CAVIN2, ENKUR, GRAP2, LRRC37A9P, AKAP19, TRIM40, LRRC74B, SHLD1,
GLYATL2, RP13-130D24.1, TSPAN10, RAP1B, SAXO6, TBXAS1, ZNF185, BCAS4, ACRBP, GP1BA, RAB27B, HACD4, SETMAR, PIGB, OR2L13, PPBPP2, RPL23AP37, M1AP, TREML1, DUSP11, LCORL, PTCRA, ATCAY, CPNE5, GTF2A2,
TPT1P4, AMZ2P1, CMTM2, ALOX12, LANCL3, CLK3P2, GSTM5, CACNG8, NAT8B, SLC8A3, RPL3L, RP11-628J14.1, TNNC2, TRBV7-5, DAPP1, RP11-153I24.5, H2AC6, PTMAP2, DDX11L16, DNAH3, C22orf39, NBPF3, NRGN, STAG3L4, H3-3A
